Phenotype: abdominal 7 lateral campaniform sensillum lc1
Species: Drosophila melanogaster
Database: FlyBase phenotype annotations (phenotypic class, or the anatomical structure affected)
Description: Any abdominal lateral campaniform sensillum lc1 (FBbt:00002855) that is part of some abdominal segment 7 (FBbt:00000028).
Identifier: FBbt:00002862
Synonyms: abdominal 7 lateral sensillum campaniformium lc1
Parent terms: is a abdominal lateral campaniform sensillum lc1; part of larval abdominal segment 7

Genes whose perturbation gives this phenotype (1):
- Nrg (Neuroglian): Nrg<l10> (larval stage, heat sensitive) PMID:9058324
